microRNA set: heparan sulfate proteoglycan catabolic process (GO:0030200)
Species: Homo sapiens
Database: miEAA, GO Annotations indirect mature

microRNAs (73):
- hsa-miR-149-3p
- hsa-miR-23a-5p
- hsa-miR-6778-3p
- hsa-miR-6727-3p
- hsa-miR-376b-5p
- hsa-miR-190a-3p
- hsa-miR-4772-3p
- hsa-miR-1262
- hsa-miR-5011-5p
- hsa-miR-4758-3p
- hsa-miR-6829-3p
- hsa-miR-5001-3p
- hsa-miR-3133
- hsa-miR-3161
- hsa-miR-23b-5p
- hsa-miR-3189-5p
- hsa-miR-508-5p
- hsa-miR-183-5p
- hsa-miR-7153-3p
- hsa-miR-6783-3p
- hsa-miR-6747-3p
- hsa-miR-941
- hsa-miR-6741-3p
- hsa-miR-149-5p
- hsa-miR-6852-5p
- hsa-miR-6742-3p
- hsa-miR-124-3p
- hsa-miR-5571-5p
- hsa-miR-4701-3p
- hsa-miR-1304-3p
- hsa-miR-4284
- hsa-miR-558
- hsa-miR-4536-5p
- hsa-miR-6849-5p
- hsa-miR-6836-3p
- hsa-miR-6890-3p
- hsa-let-7b-5p
- hsa-miR-1-3p
- hsa-miR-140-3p
- hsa-miR-5699-5p
- hsa-miR-26b-5p
- hsa-miR-30a-3p
- hsa-miR-335-5p
- hsa-miR-26a-5p
- hsa-miR-6512-3p
- hsa-miR-1913
- hsa-miR-186-5p
- hsa-miR-1297
- hsa-miR-6849-3p
- hsa-miR-542-3p
- hsa-miR-1976
- hsa-miR-4638-5p
- hsa-miR-891a-3p
- hsa-miR-5697
- hsa-miR-660-3p
- hsa-miR-1307-3p
- hsa-miR-30e-3p
- hsa-miR-1258
- hsa-miR-939-3p
- hsa-miR-1343-3p
- hsa-miR-6736-5p
- hsa-miR-766-3p
- hsa-miR-4465
- hsa-miR-4279
- hsa-miR-3681-5p
- hsa-miR-6791-3p
- hsa-miR-6776-5p
- hsa-miR-324-3p
- hsa-miR-155-5p
- hsa-miR-6720-5p
- hsa-miR-1261
- hsa-miR-4722-3p
- hsa-miR-376c-5p
